GO term: pancreatic juice secretion
Species: Homo sapiens
Database: Gene Ontology annotations
Description: The regulated release of pancreatic juice by the exocrine pancreas into the upper part of the intestine. Pancreatic juice is slightly alkaline and contains numerous enzymes and inactive enzyme precursors including alpha-amylase, chymotrypsinogen, lipase, procarboxypeptidase, proelastase, prophospholipase A2, ribonuclease, and trypsinogen. Its high concentration of bicarbonate ions helps to neutralize the acid from the stomach.
Identifier: GO:0030157
Parent terms: is a body fluid secretion; is a digestive system process; is a secretion by tissue
Aspect: biological process
Evidence codes: IBA biological aspect of ancestor; IDA direct assay; IEP expression pattern; NAS non-traceable author statement

Genes annotated directly (5):
- AQP1 (aquaporin 1 (Colton blood group)): involved in, IEP PMID:12801959
- AQP5 (aquaporin 5): involved in, IEP PMID:12801959
- CEL (carboxyl ester lipase): involved in, IDA PMID:1854805; IBA
- COPA (coat protein complex I subunit alpha): acts upstream of or within, IDA PMID:1429581
- SCT (secretin): involved in, NAS PMID:11060443
